Organism: Sus scrofa
Source: Gene Ontology annotations
Aspect: molecular function
Evidence codes: IBA biological aspect of ancestor; IEA electronic annotation

Genes annotated directly (4):
- RRM2B (ribonucleotide reductase regulatory TP53 inducible subunit M2B): enables, IEA; IBA
- I3LV77: enables, IEA; IBA
- RRM2 (ribonucleotide reductase regulatory subunit M2): enables, IEA; IBA
- RRM1 (ribonucleotide reductase catalytic subunit M1): contributes to, IEA | enables, IEA; IBA

GO term: ribonucleoside-diphosphate reductase activity, thioredoxin disulfide as acceptor
Catalysis of the reaction: 2'-deoxyribonucleoside diphosphate + thioredoxin disulfide + H2O = ribonucleoside diphosphate + thioredoxin. Thioredoxin disulfide is the oxidized form of thioredoxin.
Identifier: GO:0004748
Parent terms: is a ribonucleoside-diphosphate reductase activity
